# Vilazodone hydrochloride

Organism: Homo sapiens
Source: DSigDB
Evidence: approved drug, PubChem bioassay activity

Targets (2):
- HTR1A (5-hydroxytryptamine receptor 1A)
- SLC6A4 (solute carrier family 6 member 4)
